Organism: Mus musculus
Source: miEAA, GO Annotations indirect mature

microRNAs (21):
- mmu-miR-31-5p
- mmu-miR-19a-3p
- mmu-let-7b-5p
- mmu-miR-181a-5p
- mmu-miR-1902
- mmu-miR-5133
- mmu-miR-692
- mmu-miR-5114
- mmu-miR-463-3p
- mmu-miR-181b-5p
- mmu-miR-342-3p
- mmu-miR-181d-5p
- mmu-miR-184-3p
- mmu-miR-377-3p
- mmu-miR-124-3p
- mmu-miR-3475-3p
- mmu-miR-129-5p
- mmu-miR-329-3p
- mmu-miR-362-3p
- mmu-miR-181c-5p
- mmu-miR-200a-3p

microRNA set: retina vasculature morphogenesis in camera-type eye (GO:0061299)
